# absent spermatogonia

Organism: Mus musculus
Source: Mouse Genome Informatics, Mammalian Phenotype annotations of single-gene genotypes

absence of the large unspecialized male germ cells that give rise to spermatocytes

Genes whose perturbation gives this phenotype (4):
- Fancm (Fanconi anemia, complementation group M): Fancm<tm1.1Htr>/Fancm<tm1.1Htr> PMID:19561169
- Mcm9 (minichromosome maintenance 9 homologous recombination repair factor): Mcm9<Gt(AW0655)Wtsi>/Mcm9<Gt(AW0655)Wtsi> PMID:21987787; Mcm9<Gt(XG743)Byg>/Mcm9<Gt(XG743)Byg> PMID:21987787; Mcm9<Gt(AW0655)Wtsi>/Mcm9<Gt(XG743)Byg> PMID:21987787
- Usp1 (ubiquitin specific peptidase 1): Usp1<tm1.1Ada>/Usp1<tm1.1Ada> PMID:19217432
- Etv5 (ets variant 5): Etv5<tm1Kmm>/Etv5<tm1Kmm> PMID:18032421

Identifier: MP:0014619
Synonyms: absent spermatogonium
Parent terms: is a decreased spermatogonia number
